Organism: Homo sapiens
Source: ChEA3 tissue library, retina
Content: genes co-expressed with the factor in samples of this tissue

Co-expressed genes (300):
TGFB2, CCDC80, ADAMTS12, FHIP2A, RHOJ, ADAMTS15, PKD2, BAMBI, CDH10, ATOH8, TPM1, FOXS1, ERCC6, LINC03124, CRIM1, ZMAT3, ACKR3, COL4A4, FBN1, FRMD4A, LIMCH1, FSTL1, FBXO32, ATP2B4, ENC1,
SMAD7, GATA6, ADAM12, FZD1, PLPP4, AMOTL2, SH3RF2, FGF2, IRF2BP2, SLIT3, PLOD2, LOX, CNN3, SYNC, OPN3, AC093724.2, THBS1, SUSD5, IGFBP7, SMAD5, MAMDC2, ALCAM, GNPTAB, CCN2, CHST3,
BMP1, MN1, DRC11, NGF, CDK6, ATP10D, TSPAN2, ITGA4, ADAM19, CEACAMP7, PHLDB2, DACT1, ID3, EXT1, PRSS23, NDST1, TRAM2, HIF1A, INSYN2B, SPEG, TMEM217, PCDH10, OXTR, FAP, KANK2,
KRT86, APBB2, TBC1D19, PAPSS2, RP11-564C24.1, APPL2, RIC1, SHC3, SH3D19, LRP12, PLK2, FN1, CPA4, AMTN, SLC9A7P1, PSG10P, SPOCK1, SELPLG, NEK7, VCAN, EVC, GNG12, PXDN, RPL24P8, CHRDL1,
DCBLD2, PGRMC2, RNF144B, NAV2, HSPG2, PTGIS, AC133141.1, MYH9, SUGCT, ATOSB, MYLK, PHLDB1, GALNT2, TBC1D9, VGLL3, SOD2P1, PSMD4P1, JPH2, PDGFC, SNX33, AHR, AC234582.1, CYTH3, ARSI, COL11A1,
LRP1, COL4A1, GPRC5A, SH3RF1, DLG1, PAWR, ACTN4, CLSTN2, BOK, KLHL5, SMIM14, CYP24A1, NR2F2, FAM86DP, PTPRK, CEACAMP11, CEACAMP9, PRR16, LPCAT2, ANTXR1, ACTBL2, SSH1, TUFT1, B3GLCT, NR2F1,
CCDC9B, CEACAMP8, DOCK1, KCTD4, NPPB, NAV1, PDLIM1P4, FAM20C, DIO2, TP53INP1, IGFBP3, DCBLD1, ARL14, PDLIM7, ACOX3, TNKS2, ATP13A3, ITGB5, PDE1C, CEACAMP6, RASA4DP, RNF141, EPYC, FLG, TMEM263,
FAM114A1, PYROXD2, SUCO, CATSPER1, MID1, MEGF6, COL4A2, MSC, FRAS1, TEAD1, RP11-550F7.1, CCBE1, RP11-494K3.2, LOXL1, VIM, CTXN1, INPP4B, LOXL2, SMAD6, DRAM1, BNC2, SPDL1, GBP1, NUMA1, LAMC1,
EFEMP1, C10orf62, AP4E1, KRT80, CLDN24, PLSCR4, MDGA1, SKIL, RP11-420L9.2, ASF1A, GASK1B, MIER1, HEG1, ERGIC2, LBH, TRIM8, UACA, IQCJ-SCHIP1, SH2D4A, CHSY1, RP11-170N16.2, TNS3, OLFM5P, RB1CC1, NFIB,
C5orf15, STK38L, EGLN1, TMEM234, NEK6, ADAMTS5, DIPK2A, ABL1, ASPH, CALHM2, KRT43P, FHL3, PPIAP19, ETAA1, TAGLN, RP11-111F5.2, ASAP2, POFUT4, USP40, AC003958.1, KRT41P, CCND1, TCAF2P1, ALG1L6P, KRT37,
MAFIP, ITGB1, AC234582.2, KCNK2, SLITRK4, RRM2B, GLIS1, PCDHGC5, RPS12P5, REST, NT5C1B, CDH2, NEXN, DYSF, RP4-744I24.4, CDKN2B, SPRED1, ZDHHC20, HMCN1, NMT2, GOPC, RP11-761N21.2, SYNPO, KCNMA1, AMOTL1,
C1orf198, LTBP2, GLIPR1, FRMD6, ALDH1B1, MACIR, PCDHGA11, ADAM21, TP53, RASSF9, FTH1P15, PPME1, BBS10, GDF6, COL8A1, HSF2BP, TGFBI, ELL2, ZNF503, EFEMP2, CCN1, HRNR, SH3BP4, MYL9, CLIC4P1

Transcription factor: RARB (retinoic acid receptor beta)
